# MLLT3

Organism: Homo sapiens
Source: Enrichr library BioPlex 2017
Set type: proteins that physically interact with the named protein or belong to its complex
Resource: http://bioplex.hms.harvard.edu/

Genes (17):
- ARRB2 (arrestin beta 2)
- BPIFB1 (BPI fold containing family B member 1)
- CAMKV (CaM kinase like vesicle associated)
- CDK9 (cyclin dependent kinase 9)
- DENND2D (DENN domain containing 2D)
- EAF1 (ELL associated factor 1)
- EDA (ectodysplasin A)
- ELL3 (elongation factor for RNA polymerase II 3)
- EPB41L2 (erythrocyte membrane protein band 4.1 like 2)
- EPB41L5 (erythrocyte membrane protein band 4.1 like 5)
- EXOSC3 (exosome component 3)
- FAM9A (family with sequence similarity 9 member A)
- MDK (midkine)
- MLLT6 (MLLT6, PHD finger containing)
- PES1 (pescadillo ribosomal biogenesis factor 1)
- PIP4K2A (phosphatidylinositol-5-phosphate 4-kinase type 2 alpha)
- SNX24 (sorting nexin 24)
